Transcription factor: ZNF44 (zinc finger protein 44)
Species: Homo sapiens
Database: ChEA3 tissue library, prostate
Content: genes co-expressed with the factor in samples of this tissue

Co-expressed genes (300):
ZNF611, ZNF674, ZNF791, ZNF788P, IKZF3, ZNF766, ZC3H6, GPR155, TRMT10B, CFAP92, SPATA17, ZNF548, ZNF667, CTCFL, KIF6, ZNF844, CCDC66, AC156455.2, FAM227A, ZNF785, ZNF549, TRIM72, ZNF333, ZNF347, ZNF557,
SLC28A2, RPL32P3, FAM47E, C2orf81, ACSBG1, CTD-2026D20.3, DLEU1, SLC2A11, ZFP14, ZNF382, TRMT9B, CTD-2245F17.3, ABRAXAS1, ZNF570, ZNF773, ASPA, BCAS4, SLITRK5, RRN3P3, SLC60A2, GOLGA6L9, FOXL2NB, ZNF713, PCDHB1, ZNF37A,
ACTR3C, ZNF329, ZNF506, ZDHHC15, NEK5, WHAMMP3, METTL6, GPR137C, CACNA1A, SLC25A53, ZNF546, ZFP82, ZNF8, ZNF573, DMAC2L, ZNF665, CRYBB2P1, SREK1, ZNF529, PGBD4, NIBAN3, NKAP, CACNG8, ZNF141, RPP14,
DNAAF4, ZNF383, ZNF321P, FRRS1L, SCIMP, PDE4C, ZNF566, ICA1L, ZNF568, LINC02210, SLC25A16, ORAI2, MTO1, SAG, TYW5, BAZ2B, CCDC171, DNAAF1, ZNF284, ZNF891, GTF2IP7, OR7D2, ZNF70, TRIM52, TMEM266,
SLC7A14, PLA2G4C, ZNF527, ZNF320, MACROD2, ATAD2B, ZNF280D, NPHP3, ZNF554, SCRG1, ZNF37BP, KIR3DX1, TEX9, C5AR2, ANKS4B, ARHGEF9, L3MBTL1, P2RX7, ZNF429, LMBR1L, KIF27, ZBTB8A, LINC00680, SCAND2P, RP11-586D19.1,
KLHL6, ZNF793, ZNF426, CYB5R5, RILPL1, THAP6, KRABD4, CENATAC, ABCC9, TCF23, ZNF470, EFHC1, ZNF829, TMEM192, RAD51D, MAGI2, SGK3, ZNF234, RP11-307A17.2, RP11-551L14.4, ZNF101, NCBP3, NMNAT1, HYKK, NQO2,
DAAM1, ZNF200, ZNF19, DNAL1, GTF2IRD2, LRCH3, STAG3L2, NSRP1, MRPS17P1, SIGLEC10, ZKSCAN3, ARID4B, LRRC37BP1, ZBTB8B, RP11-44D5.1, ZNF345, ANKRD36B, FAM221A, RP11-15G8.1, MEFV, ZNF85, BCLAF3, CCDC32, USP49, SLFN12L,
ANKLE1, PLEKHA5, TMC2, DNASE1, CCR4, ABCA9, IFT38, STX17, GPLD1, CCDC30, HINFP, C5AR1, OPHN1, ZNF564, LRP2BP, MBD5, ERCC4, AMD1P4, ZSCAN5A, SDCCAG8, RP11-484L7.2, PMM2, MTRFR, SPEF2, GALR1,
ZNF675, CTD-2554C21.2, SLC1A6, WDR31, TSPAN10, ZNF233, ESR2, GCC2, EPC1, PHACTR1, ZNF660, ZNF431, PAAF1, ZNF556, ZNF445, NPAP1, LTO1, GABPB2, ZNF519, ZNF626, LRRC74B, ITK, ITFG2, ZNF544, C2orf92,
ATP6AP1L, ZNF774, ING5, PDE6A, RYR3, HCAR1, SMIM8, EFCAB6, CA5A, XKR4, ADH4, TRIM38, ZNF273, ZNF493, ZNF283, DDX25, GFOD2, F2RL3, ABHD18, ZNF563, PKD2L2, ZNF442, ZNF555, CTD-2311M21.2, LRRC57,
PCBD2, MAFF, ZNF850, IGFL4, ZBTB25, RP11-111M22.2, CORIN, SLC27A5, AC129778.2, DUSP19, TPH2, ATCAY, C12orf60, HERC2P5, ZNF814, HERC2P8, GVQW1, NKTR, HLA-L, TTC34, ZNF154, RP11-455G16.1, ZNF670-ZNF695, RNFT2, CATSPER2,
ZNF439, PPP2R2B, ZNF26, MOBP, ZNF559, ZNF440, TMEM116, CHST12, MINDY2, ZNF396, TRAPPC2, MYO15A, AP4S1, POU5F2, VDAC1P8, ACKR2, IYD, HIF3A, TSLIG3C, CCDC125, PKD1L2, FBXO24, SLC25A45, C5orf63, ZNF268
